# nucleotide-excision repair factor 1 complex

Organism: Drosophila melanogaster
Source: Gene Ontology annotations
Aspect: cellular component
Evidence codes: IBA biological aspect of ancestor

One of several protein complexes involved in nucleotide-excision repair; possesses DNA damage recognition and endodeoxynuclease activities. In S. cerevisiae, it is composed of Rad1p, Rad10p, and Rad14p; in human the subunits are ERCC4/XPF, ERCC1 and XPA, respectively.

Genes annotated directly (3):
- mei-9 (meiotic 9): part of, IBA
- Xpac (Xeroderma pigmentosum group A-like): part of, IBA
- Ercc1 (Ercc1): part of, IBA

Identifier: GO:0000110
Synonyms: NEF1 complex; XPA-ERCC1-ERCC4 complex
Parent terms: is a nucleotide-excision repair complex
